Set: Revesz syndrome
Species: Homo sapiens
Database: Enrichr library Rare Diseases AutoRIF ARCHS4 Predictions
Set type: genes associated with a disease
Resource: https://amp.pharm.mssm.edu/geneshot/

Genes (200):
ADISSP, ADRM1, AHCY, ALYREF, APRT, ARMC6, ATAD3A, ATIC, ATP5MC1, AURKAIP1, AURKB, BANF1, BRAT1, BRMS1, C1QBP, CCDC124, CCDC137, CCDC86, CCT3, CCT7, CDC20, CDC45, CDC6, CDCA5, CDT1,
CHAF1A, CKS1B, CTPS1, CTU2, CYC1, DCTPP1, DDX39A, DDX54, DHX37, DNAJC9, DTYMK, DUT, DYNC2I2, E2F1, EBNA1BP2, EIF3B, EIF3G, EIF3I, EIF4A1, EIF4A3, EIF4EBP1, EIF5A, EIF6, FAM174C, FARSA,
FASTKD4, FBL, FEN1, FPGS, GADD45GIP1, GEMIN4, GINS2, GPATCH4, GRWD1, H2AX, HNRNPAB, HNRNPF, HNRNPM, HSD17B10, IFRD2, IMP3, IMPDH2, IPO4, KARS1, KIF22, LIG1, LSM4, LSM7, MAF1, MCM2,
MCM3, MCM4, MCM5, MCM7, METTL26, MIF, MRPL11, MRPL12, MRPL28, MRPL37, MRPL38, MRPL4, MRPS2, MRPS34, MRTO4, MTFP1, MYBBP1A, MYBL2, NAA10, NDUFS7, NME1, NME2, NOC2L, NOP16, NOP2,
NPM3, NTMT1, NUDC, NUDT1, NUP62, PA2G4, PCNA, PES1, PFAS, PFN1, PHB1, PHB2, PKMYT1, PLK1, POC1A, POLA2, POLD1, POLD2, POLR2E, PPAN, PPIA, PPM1G, PPP1CA, PPP1R14B, PPP4C,
PRDX1, PRELID1, PRMT1, PSMA7, PSMB1, PSMC3, PSMD8, PTBP1, PTGES2, RAN, RANBP1, RBM14, RBM42, RCC1, RFC2, RNASEH2A, RNPS1, RPL10A, RPL18, RPL18A, RPL29, RPL35, RPL8, RPS10, RPS2P5,
RPS3, RPS5, RPUSD1, RRP7A, RRP9, RRS1, RUVBL2, SELENOH, SF3B4, SHMT2, SIVA1, SLBP, SLC25A10, SLC25A6, SMARCB1, SMPD4, SNRNP25, SNRPA, SNRPB, SNRPC, SNRPD2, SNRPD3, SRM, SRSF2, SSNA1,
STIP1, STOML2, STRA13, TCOF1, TEDC2, THOP1, TIMM13, TK1, TOMM40, TRAP1, TRIM28, TRMT1, TRMT112, TRMT61A, TUFM, TYMS, UBE2I, UBE2S, UNG, WDR18, WDR4, WDR5, WDR77, YDJC, ZWINT
